Organism: Homo sapiens
Source: Gene Ontology annotations
Aspect: biological process
Evidence codes: IBA biological aspect of ancestor

Genes annotated directly (1):
- SYNM (synemin): involved in, IBA

GO term: fast-twitch skeletal muscle fiber contraction
A process in which force is generated within fast-twitch skeletal muscle tissue, resulting in a change in muscle geometry. Force generation involves a chemo-mechanical energy conversion step that is carried out by the actin/myosin complex activity, which generates force through ATP hydrolysis. The fast-twitch skeletal muscle is characterized by fast time parameters, high force development and fatiguability.
Identifier: GO:0031443
Synonyms: fast-twitch skeletal fiber contraction; fast-twitch skeletal fibre contraction; fast-twitch skeletal muscle fibre contraction; fast-twitch skeletal myofiber contraction; fast-twitch skeletal myofibre contraction
Parent terms: is a twitch skeletal muscle contraction
